Organism: Aspergillus nidulans FGSC A4
Source: Gene Ontology annotations
Aspect: molecular function
Evidence codes: IBA biological aspect of ancestor; IEA electronic annotation

Genes annotated directly (2):
- ANIA_05820: enables, IBA; IEA
- ANIA_07113 (putative cysteine synthase B): enables, IBA

GO term: cystathionine beta-synthase activity
Catalysis of the reaction: L-serine + L-homocysteine = cystathionine + H2O.
Identifier: GO:0004122
Parent terms: is a hydro-lyase activity
